Set: TG(22:5(7Z,10Z,13Z,16Z,19Z)/22:1(13Z)/22:6(4Z,7Z,10Z,13Z,16Z,19Z))
Species: Homo sapiens
Database: Harmonizome dataset HMDB Metabolites of Enzymes
Link: http://www.hmdb.ca/metabolites/HMDB55844
Set type: metabolite
Association: protein-metabolite associations by manual literature curation
Measurement: association by literature curation

Genes (34):
APOA1, APOA4, APOA5, APOB, APOC3, APOE, CD36, CEL, CES1, CETP, CPT1A, CPT1B, CPT2, DGAT1, DGAT2, LIPA, LIPC, LIPE, LIPF, LIPG, LPL, MGLL, MOGAT1, MOGAT2, MOGAT3,
MTTP, P4HB, PLB1, PNLIP, PNLIPRP1, PNLIPRP2, PNPLA3, PNPLA4, SLC27A1
